Relations of Homo sapiens AHR in MSigDB transcription factor motif sets, through Pathway Commons

AHR controls expression of ABCB6; ABI2; ABTB2; ACADSB; ACSL4; ADAM9; ADGRL1; ADO; AGFG2; AJUBA; AMPD2; ANGPTL2; ANKS1A; ANP32A; AP3S1; ARL3; ARRB2; ASCL1; ASIC1; ASIC2; ASPH; ATF2; ATG12; ATL1; ATOH1.
AHR controls expression of ATXN7L2; AXIN2; B3GALNT1; BCL11A; BCL11B; BCL9L; BDNF; BHLHE41; BIN1; BRSK1; BRSK2; BTBD3; BZW2; C12orf57; C21orf58; C8orf82; CACNA1B; CACNG3; CACUL1; CAMK2D; CBX6; CCDC177; CCN2; CCND1 [PMID 27312872, 35687267]; CCR10.
AHR controls expression of CD320; CDK16; CDK6; CDKN1B [PMID 35182551]; CEMIP; CFL1; CHCHD1; CHRM1; CIRBP; CKS1B; CMIP; CNNM1; CNOT10; CNOT9; CNPY2; CNTN6; CNTNAP1; CREBZF; CRH; CSRP3; CYP1A1 [PMID 6749129, 9169082, 10426807, 11046109, 11064004, 11259609 and 109 more]; CYP1B1 [PMID 14729655, 16984957, 19497421, 19536146, 20171976, 20619336 and 21 more]; CYP26B1; CYTH2; DAZAP1.
AHR controls expression of DCHS1; DCTN5; DDIT3; DHX40; DLL4; DMC1; DMD; DMXL2; DOC2A; DOT1L; DPYSL2; DSTN; DTX1; DYNLL1; EDEM3; EED; EGR1; EGR3; EID1; EIF3A; EIF4A2; ELAVL2; ELAVL3; ELAVL4; ELK3.
AHR controls expression of ENOPH1; EPB41L4B; EPHB1; EPO; EYA3; FAM78A; FANCB; FBXL20; FBXO36; FBXW11; FGD1; FGF9; FGFR1OP2; FHOD1; FOSB; FOXD3; FOXO3; FUT8; GABRA1; GAD2; GADD45G; GARS1; GHR; GIT2; GJD2.
AHR controls expression of GNAO1; GRIK3; GRIN2B; GRM7; GSX1; GTF2A1; H1-0; H2AC7; H2AZ1; H2BC7; H3C4; HDAC3; HECTD1; HELZ2; HES1; HINT1; HK2; HMG20B; HNRNPDL; HNRNPL; HOXA5; HOXB9; HOXC4; HOXC6; HPCAL1.
AHR controls expression of ID4; IKZF5; IL7; IMMT; ING3; INSIG1; INSM1; INTS13; IP6K2; IRF2BPL; ITPR1; JAG1; JAZF1; KANSL1L; KAZALD1; KCNA6; KDM2A; KICS2; KLF10; KLF15; KNCN; KPNB1; L1CAM; LCOR; LENG8.
AHR controls expression of LHX1; LMO3; LMO4; LUC7L3; LUM; MAEA; MAF; MAGED2; MAPRE1; MARCKSL1; MAX; MAZ; MBD3; MBNL1; MECP2; MEIS1; MEIS2; MEMO1; MEX3B; MIDEAS; MINK1; MLLT10; MMP1 [PMID 15075337]; MNT; MORF4L2.
AHR controls expression of MOSPD2; MOV10; MRPL45; MRTFA; MST1; MXI1; NADK2; NAGLU; NCAM1; NDUFA13; NEK8; NEUROD2; NEUROG2; NIPBL; NKAPD1; NLGN3; NPHP4; NR0B1; NR2F2; NR3C1; NR4A1; NRF1; NRG1; NRGN; NTRK3.
AHR controls expression of ONECUT1; ONECUT2; OPA3; PABPC1; PAGR1; PAK6; PALB2; PALS1; PANK3; PAQR4; PAX2; PAX6; PCBP2; PCDH1; PCDH17; PCNT; PDGFB; PDP1; PDS5A; PDZD4; PHAF1; PHF1; PHF21A; PHPT1; PICALM.
AHR controls expression of PIK3R3; PITPNC1; PLAGL2; PLEKHG2; POLD4; POLG; POU2F1; PPFIA2; PPP2R2B; PPRC1; PRDM13; PRDX4; PRKAR2A; PRX; PSD; PSMA5; PTCHD1; PTCHD4; PTF1A; PTGES3; PTMA; RAB10; RAB33A; RAB6A; RALGAPB.
AHR controls expression of RARG; RAVER1; RBBP7; RBM4B; RBM6; RBPJ; REL; RELL2; REPIN1; REV3L; RGS6; RGS8; RHOA; RNF123; RPL10A; RTN4; RUNX1 [PMID 35687267]; RUNX3; SEC14L1; SENP3; SERP1; SESN2; SET; SEZ6; SF1.
AHR controls expression of SFXN2; SGK1; SHC1; SLC22A8; SLC9A5; SLITRK1; SMG6; SNX12; SNX14; SOAT1; SOBP; SORCS3; SOX4 [PMID 22034498]; SPEG; SPEN; SPIB; SPINT2; SPOCK2; SRR; SRRM2; SRSF6; SSBP4; STAC2; STAG1; STAM.
AHR controls expression of STARD10; STC2; SUPT16H; SYT12; TACC1; TAF11; TBX5; TCF7L2; TCTA; TEX264; TFAP4; TGFB1; TGIF2; TM2D2; TMEM53; TNKS2; TNPO3; TP53 [PMID 15111621, 22044530, 31682781]; TRAPPC13; TRIM23; TRIM39; TSPYL2; TSSK4; TSSK6; TTBK2.
AHR controls expression of TTC9C; TUBG1; UGGT1; URB1-AS1; USO1; USP1; USP37; USP4; VAMP3; VAPB; VEGFA; VEZF1; VLDLR; WAC; WDR33; WFIKKN2; WNT4; WSB1; XPO6; YWHAZ; ZBTB20; ZBTB25; ZBTB8A; ZCCHC14; ZEB1.
AHR controls expression of ZEB2; ZFC3H1; ZFP91; ZFX; ZIC2; ZMYM2; ZNF428; ZNF451; ZNF521.
AHR has its expression controlled by ATF4; CREB1; IL10; MEIS1; PAX4; SP1; SPI1; TCF3; TGIF1; ZEB1.